Organism: Homo sapiens
Source: Probes & Drugs

Targets (25):
- AURKB (aurora kinase B): biochemical pActivity 5.9
- CAMK1D (calcium/calmodulin dependent protein kinase ID): biochemical pActivity 4.2
- CDK5 (cyclin dependent kinase 5): biochemical pActivity 4.4
- CDK8 (cyclin dependent kinase 8): biochemical pActivity 4.7
- CLK4 (CDC like kinase 4): biochemical pActivity 4.7
- CSNK1A1 (casein kinase 1 alpha 1): biochemical pActivity 4.2
- DAPK3 (death associated protein kinase 3): biochemical pActivity 4.5
- DYRK1A (dual specificity tyrosine phosphorylation regulated kinase 1A): biochemical pActivity 4.2
- DYRK1B (dual specificity tyrosine phosphorylation regulated kinase 1B): biochemical pActivity 4.3
- FLT3 (fms related receptor tyrosine kinase 3): biochemical pActivity 5.4
- LRRK2 (leucine rich repeat kinase 2): biochemical pActivity 5.0
- LTK (leukocyte receptor tyrosine kinase): biochemical pActivity 4.8
- MAP2K1 (mitogen-activated protein kinase kinase 1): biochemical pActivity 4.4
- MAP2K2 (mitogen-activated protein kinase kinase 2): biochemical pActivity 4.1
- MAP4K2 (mitogen-activated protein kinase kinase kinase kinase 2): biochemical pActivity 4.0
- MAPK8 (mitogen-activated protein kinase 8): biochemical pActivity 5.2
- MAPK9 (mitogen-activated protein kinase 9): biochemical pActivity 4.1
- MST1R (macrophage stimulating 1 receptor): biochemical pActivity 4.1
- PDGFRA (platelet derived growth factor receptor alpha): biochemical pActivity 4.0
- PIM1 (Pim-1 proto-oncogene, serine/threonine kinase): biochemical pActivity 4.1
- PIM3 (Pim-3 proto-oncogene, serine/threonine kinase): biochemical pActivity 4.4
- PLK4 (polo like kinase 4): biochemical pActivity 4.8
- PTK2 (protein tyrosine kinase 2): biochemical pActivity 4.2
- ROCK1 (Rho associated coiled-coil containing protein kinase 1): biochemical pActivity 4.3
- TDO2 (tryptophan 2,3-dioxygenase): biochemical pActivity 6.13

Compound: PD243077
